Organism: Mus musculus
Source: Mouse Genome Informatics, Mammalian Phenotype annotations of single-gene genotypes

Genes whose perturbation gives this phenotype (3):
- Otos (otospiralin): Otos<tm1Cham>/Otos<tm1Cham> PMID:15632083
- Pou3f4 (POU domain, class 3, transcription factor 4): Pou3f4<tm1Tno>/Y PMID:10464101; Pou3f4<tm1Tno>/Pou3f4<tm1Tno> PMID:10464101; Pou3f4<tm1Tno>/Pou3f4<+> PMID:12062767
- Slc12a2 (solute carrier family 12, member 2): Slc12a2<tm2Bhk>/Slc12a2<tm2Bhk> PMID:11377879

Further genes annotated to more specific terms (2):
- Slc4a7 (solute carrier family 4, sodium bicarbonate cotransporter, member 7)
- Slc26a4 (solute carrier family 26, member 4)

Phenotype: abnormal type II spiral ligament fibrocytes
any structural anomaly of type II spiral ligament fibrocytes found in the suprastrial zone and the central area of the spiral ligament beneath the spiral prominence
Identifier: MP:0004294
Parent terms: is a abnormal spiral ligament fibrocyte morphology
Child terms with annotated genes: type II spiral ligament fibrocyte degeneration (2)
